GO term: amino acid catabolic process
Species: Arabidopsis thaliana
Database: Gene Ontology annotations
Description: The chemical reactions and pathways resulting in the breakdown of amino acids, organic acids containing one or more amino substituents.
Identifier: GO:0009063
Synonyms: amino acid breakdown; amino acid catabolism; amino acid degradation; cellular amino acid catabolic process
Parent terms: is a amino acid metabolic process; is a catabolic process
Child terms with annotated genes: L-arginine catabolic process (4); L-glutamate catabolic process (8); glycine catabolic process (9); L-phenylalanine catabolic process (11); L-proline catabolic process (3); L-serine catabolic process (1); L-threonine catabolic process (2); L-tryptophan catabolic process (7); L-tyrosine catabolic process (9); L-ornithine catabolic process (1); branched-chain amino acid catabolic process (27); L-methionine catabolic process (1); GABA catabolic process (1); L-cysteine catabolic process (3); L-lysine catabolic process (1); D-amino acid catabolic process (1); beta-alanine catabolic process (1); L-alanine catabolic process (5)
Aspect: biological process
Evidence codes: IEA electronic annotation; TAS traceable author statement

Genes annotated directly (2):
- PHYLLO (2-oxoglutarate decarboxylase/hydro-lyase/magnesium ion-binding protein): involved in, IEA
- ASN1 (glutamine-dependent asparagine synthase 1): acts upstream of or within, TAS PMID:11080291

Further genes annotated to more specific terms (90):
AAS, ADC1, ADC2, AGT2, AlaAT1, ALAAT2, ALDH12A1, ALDH5F1, ALDH6B2, AOAT2, ARGAH1, AT1G06550, AT1G11860, AT1G12050, AT1G21400, AT1G21540, AT1G32470, AT1G44542, AT1G60990, AT1G71170, AT1G71180, AT2G04540, AT2G26800, AT2G30650, AT2G30660,
AT2G35120, AT3G24360, AT3G26115, AT3G55840, AT3G60510, AT4G13360, AT4G16800, AT4G20930, AT4G28410, AT4G28420, AT4G29120, AT4G31810, AT4G33150, AT4G34180, AT4G35220, AT5G09300, AT5G34780, AT5G36160, AT5G38710, BCAT-1, BCDH BETA1, CHY1, CPNIFS, CYP79B2, CYP79B3,
DELTA-OAT, DIN4, EMB1075, ERD5, ETFBETA, ETFQO, GAD, GAD2, GAD3, GAD4, GAD5, GDCH, GDH1, GDH2, GDH3, GEK1, GGT1, GLDP1, GLDP2, GSTZ1, GSTZ2, HGO, HSPRO2, IVD, LCD,
LIP1, MCCA, MCCB, MGL, PAL1, PAL2, PAL3, PAL4, PDS1, POP2, SUR1, TAT3, TAT7, THA1, THA2
